Organism: Homo sapiens
Source: ChIP-Atlas target genes
Method: ChIP-seq peaks within 1 kb of the transcription start site, averaged over public experiments; at most 1,000 genes are listed

Genes ranked by mean peak score (1000):
MCF2L GREB1 AP4E1 DMRT2 ADAMTSL5 GSTA4 CASP7 CHPT1 USP31 CAP2 TFF1 FAM227B DTWD1 PSMD6 CHD1L PRKAB2 CRKL UPF1 STX16 DPY19L4 ANGEL1 PDZK1 EIF3E EIF2D MANEAL
FBP1 DECR1 SPATC1L PCYT1A RPS6KL1 SMARCD2 DOLPP1 LAMC1 DSTYK BRI3BP TFPT PRPF31 APPBP2 HEATR6 TMEM229B PLEKHH1 POLR2J3 PFDN4 INKA2 DDX20 ZFYVE28 CFAP99 SP2 STX18 NUF2
SPPL2A DRAP1 C11orf68 FAM133B TUBD1 RPS6KB1 SPTBN4 SMG5 AFF1 SLC25A42 TEPSIN NDUFAF8 MRPL21 IGHMBP2 ZNF185 LRRC37A3 CABLES2 DCAF10 SMAD5 PUS7 HMGB1 JRK CCDC88C BMAL1 ARFGEF2
PGP LRCH4 FBXO24 TPD52L1 PSMF1 MRPS14 BLVRB CTNNB1 KMT2A USP32 CYP1B1 RGS10 LARS2 USPL1 H4C15 H4C14 ZBTB40 NCOA3 TACO1 SEC13 SIRT6 ANKRD24 PGS1 GTF2H2 FKBP4
STIP1 PPM1D DNAJC25-GNG10 DNAJC25 CLTC SLX9 DRG2 FMN1 FRA10AC1 TRIM37 GTF2H2C TRIP4 TEX14 RAD51C DNM2 OPA1 VWA2 GAS6 DCP1A SLC44A1 SNX1 FOXK1 KANSL3 AURKAIP1 USP30
RPS3 ATXN7L2 TMEM41A NBN EIF2AK3 NSFL1C ATP5MC3 MRPL40 HIRA AARS2 NOTCH2NLC KIF21A RINT1 SLC24A1 INTS14 COMMD2 C17orf75 AKAP1 THEM4 RPL27 RPLP0 RBBP5 NBPF1 RAD54L2 RNF6
MYL12B ARRDC4 HUS1 GTF2H2C_2 KIF3B SLC39A13 RUVBL1 WWOX P4HB ALKBH7 NDUFC2-KCTD14 NDUFC2 ITFG2 SRSF7 ZBTB4 POLR2A MAF1 RFX1 KDSR LRRC59 NME1-NME2 NME1 TSPAN10 NPLOC4 KATNB1
CALM1 ZNF425 ZNF398 B4GALT7 VMAC CYP4F11 SAR1B NMNAT1 LZIC NOXA1 BCAS3 TRIM33 FUS TIPARP KCTD5 GABPB1 PRKACA ZER1 MKRN2 ZNF687 CRBN COPS7A MRPS31 C1orf53 CHCHD6
RPS7 C1orf162 PGLYRP2 TOP3B UBE2F HIPK1 ATR TEFM SSR3 MICU2 MPND HNRNPL EBAG9 GTF2IRD2B MRPL44 CDC73 H2BC21 H2AC21 H2AC20 SLC7A5 GTF3C3 NOTCH2NLA H3-3B ZNF341 ZNF212
SGF29 RPL37 FGFBP2 ASPSCR1 ZNF346 RCOR3 ESYT2 RUFY1 MTF2 EEFSEC COG3 SIRT4 VWA8 ZNF106 SRSF6 NDUFA11 UBC AP3M2 ANKRD46 TSEN15 NCBP3 WDR74 KDM3B INTS12 GSTCD
WDR11 TRMT2A RANBP1 BCAP29 TTC4 CPPED1 TUBB4B PEX3 ADAT2 ZSWIM4 H4C11 DHPS CPSF1 UQCC6 SYPL1 NDUFS3 KBTBD4 OTUD7B HNRNPH1 DOK7 ADPRS ZKSCAN2 TATDN1 NDUFB9 RPL17-C18orf32
RPL17 RNFT1 ATXN2L GRAMD1A FBXO22 ATP5F1A DMAP1 PREX1 ZNF217 FEM1B TVP23B SIKE1 H3C13 H2BC18 DSN1 SF3A3 MED23 MTRNR2L8 HNRNPC DDX59 TMEM168 GBA1 ATP5F1B NR1H3 ACP2
PPP5D1P CALM3 PSMD4 POLR3B ARPP19 DDX1 TMEM68 TGS1 LOC100287896 LIPT2 DNPEP INTS5 CNOT3 MYO5C PRUNE1 MINDY1 NXF1 TBC1D19 NPAS4 IBA57 TMOD3 SELENOT COQ8A RBM28 OSBP
IFRD1 ACP6 USP15 ZNF282 SEC11A EIF1 PIAS2 KATNAL2 NLK ZSCAN25 RMND1 DCPH1 POLR2J POLG CIC PRELID3A AGK HNRNPAB UNKL RTEL1 XTBD1 ZBTB45 RTRAF INO80C THOC3
GABPB2 ZNF609 MAT2A NDUFS7 MYL12A CNOT1 CNPY3 METTL9 ZSCAN22 NAGK MTHFS SRRM3 TTC39A INTS15 C1QTNF6 MDM4 G3BP1 PCBP2 UBE2C LYSMD2 ADNP RRP15 MOB2 USF3 MTIF2
SSBP1 NOL11 NDUFA12 TYK2 KLHL12 MRPL48 POLE4 CCDC59 EIF4A3 EIF1AD BANF1 METTL25B ISG20L2 IER5 ADPGK CCDC88A GOSR2 CDK5RAP1 ZNF23 RNF115 POLR3C PCID2 CUL4A POR MCL1
COPS7B ZC3H6 XXYLT1 TMEM65 H2AC19 H2AC18 CALR BRWD1 SKA2 PRR11 FRG1 ZNF3 TATDN3 RAB5B NSL1 MAN2C1 TMEM242 CYP51A1 MYLIP TRAF2 DPH7 USP3 SNAI1 H2AX ARHGEF12
NARF VPS26C NCDN KIAA0319L CDK12 MTRNR2L2 TOR1AIP1 SLC33A1 ZNFX1 H4C12 SP1 RABIF CCT7 ZMYM5 KPNB1 SNAP47 POLR2M JMJD4 NOTCH2 MYO5A NTAQ1 IQSEC3 MPV17L2 FAM228B EXT2
H2BC11 H2AC11 TSFM KMT5B TMEM160 PRMT2IP ARID4A ZNF783 PAFAH2 BMS1 RPL38 KAT7 TRIM28 PARL RFWD3 IMPACT AAR2 ZCCHC4 AP3S2 ATP5MJ PHPT1 NPM1 BPTF SELENOH SMURF2
MYZAP GCOM1 ATP5MC2 ARL6IP1 SLC25A24 TUBA1B CSDE1 C8orf76 ASNS TMEM183A PCNX4 PARD6B SRI KMT2C FBXL13 ARMC10 PDAP1 DRC9 BUD31 TMEM222 TBX2 SCAND1 RPS20 PABPC1 NRAS
ZNF248 RPS3A MRPL3 CGGBP1 TNIP2 USP8 TUBGCP3 TDRKH EDC4 URGCP UBE2D4 TMSB10 TMEM170A PPIA BBS1 ARHGEF1 PRDX2 ERCC6L2 RNASEH2C DPP8 NKIRAS1 ENSA DHRS13 ACBD6 TMEM260
NOTCH2NLB ATAD2 REXO4 SECISBP2 MRPS5 DCXR SLC27A2 OAZ3 MRPL9 LEO1 BNIP1 TFRC H1-4 CANX ZNF148 SENP5 PMPCB AFG3L2 MAPK1IP1L HEXD DNPH1 RMND5B CKAP5 ABCA3 C16orf95
KMT2D TSLIG3B ZBTB37 PRMT6 ATXN7 STMP1 ISOC2 COQ2 ZNF385B LMTK2 BANP ITGB3BP EFCAB7 DUS4L-BCAP29 DUS4L COG5 SLX1B SLX1A RPLP1 PDXDC1 BOLA2B BOLA2 CENPBD1P ANKRD40 MOB4
TRPC4AP H2AZ2 TAMM41 ARMH3 PRADC1 MCUR1 NIPSNAP2 RNF144A GPHRB AZIN1 SYT7 REX1BD PCIF1 MAPK6 RPL15 KANSL2 INO80D CST6 H2BC12 H2AC12 MRPS23 DCLRE1B AP4B1 RSAD1 POLR2D
SFT2D3 RPL10A RBM25 EIF4A2 UBB RMDN1 SRSF3 RPL5 C8orf33 ATP5MF-PTCD1 ATP5MF ZMPSTE24 HSP90AB1 BCAS4 TMA16 RPL13 BRIP1 ELK4 DPY19L1 RIPK2 PRRC2A EXOSC6 PPP1CC DHX9 AHCY
ZNF77 RC3H2 FAM3C E2F6 ZFP1 PLCG1 NELFCD PTPN2 RPS2 NAPEPLD NDUFB7 CSRNP2 ZNF706 KDM4B RAB22A COG2 TOMM40 IGFBP4 ZNF592 ZNF280D C10orf143 GLG1 ZNF654 SNX17 NUDCD3
FITM2 EIF2B4 BOLA2-SMG1P6 TPR ODR4 AP1G1 THOC7 ZNF786 NUCKS1 ATP13A3 STAT3 RAD52 DDX46 HEXIM2 HOMER2 GATAD1 ITGB1BP1 CPSF3 RNPS1 ZNF76 NOL7 PIGX CEP19 KHSRP CYB561
RABEP1 ORC5 MAN1A2 GADD45GIP1 NUP54 CCNL1 RNF135 INTS2 TPI1 VPS45 ENOSF1 CPNE3 BOD1L1 ARK2N SNX5 SKA1 MTHFD2 MGME1 ZNF846 SUGCT NSA2 MPLKIP GFM2 AHCYL1 TARS3
YIF1A C10orf88 WASHC5 RPL6 NSMCE2 ACTB H1-2 DTWD2 WDR36 SNRNP70 NGRN PRSS27 DMTF1 UCHL5 RO60 YPEL2 S100A13 CZIB COMMD1 CCT4 SPTAN1 TRIAP1 SLC3A2 RNF223 SF3B4
PPP6R1 ZNF770 DYNLT2 ERMARD HOOK2 ZNF574 NCOA5 MGAT1 HTR5A ADD1 ACSF3 RABGGTA ASB6 EIF5 ZNF594 MSTO1 H4C3 DNAJB12 RTTN MTHFD2L FOXJ3 VPS72 RBSN WWP1 SUMF1
SNAPIN RBM14-RBM4 RBM14 RAD23A AFF4 TRAM2 PSMC5 FTSJ3 DNAH2 COPS6 MEPCE VMA12 PSMD3 POLDIP2 CLN6 DDX5 ATG101 UBE2B GATAD2A CDKL3 TRRAP DYNLRB2 CCDC90B RPL12 MRPS35
LRSAM1 FBXO34 SLC25A21 GEMIN7 TRAF6 RAG1 YWHAG SNRPE OXR1 TRIB1 COX16 IQCH BCAS2 AAGAB NUDCD1 C18orf21 GCLC YJU2 PLEKHM3 ABCB8 RBM42 BAZ1B SNRPD1 EVI5L PTCD1
CPSF4 CCDC71L SPAG7 SLC35B1 JUP RCN2 DNAJC2 AMZ2 PGBD2 NLE1 RAB5IF CUL9 AP5S1 UBTD2 DUS1L COIL NFE2L1 KAT8 CCZ1B RUSF1 R3HCC1 JUNB FBXW2 ZNF862 TBC1D14
SPG21 RARS1 HERC3 FIS1 EPC1 LRATD2 CAMTA1 TBC1D13 CYP20A1 PSMG3 MRPL16 CBLL1 TM2D3 TDG DGAT1 CYB561D1 ANAPC5 LY6E EED ANKRD36 NDST2 LRRC58 SRRT METTL1 GTPBP10
EEF1AKMT3 CNEP1R1 IST1 GNB2 ZCWPW1 SHANK2 LAPTM4B YIPF2 TIMM29 ATP5F1E TRIM25 FXN EIF4G2 SLC38A2 SLC35H1 RANBP17 GOT2 ERN1 RBM8A LUC7L H2BC26 H2AC25 DLD ZNF511 TUBGCP2
SUPT20H PRELID2 PCOTH MIPEP ZNF337 TGOLN2 GTF3C5 ZNF143 CDC25C STK3 CHTOP ZNF800 SF3B6 CREBZF YLPM1 WDR53 MRPL39 FBXO45 FTH1 SYNE3 SH2B1 RAB18 DCTN1 SMCHD1 PUF60
TMBIM4 LIG4 BBLN ABHD13 TBC1D22A SRP9 SERINC5 KEAP1 ZFP62 MTHFSD SLC25A32 FAM43A DCAF13 VHL NIT2 CIAO3 RPS14 PRRC2B POLDIP3 CPLX2 CCNI EEF1AKMT2 CHMP7 ARL14EP ZFYVE21
XRCC3 TBCD SRCAP LOC730183 RAB11A MTERF1 YEATS4 RPL7A MED22 TXNRD3 CYTH2 SRSF2 MFSD11 GLRX5 NANP CCNC TSEN54 CASKIN2 PRCC FRAT1 TDP2 RPP21 CYREN ACOT13 LOC100289561
NCOA1 PYURF PIGY MBTPS2 EIF3G TRPM7 TRDMT1 MTRFR ZNF408 ARHGAP1 PKM DUS2 DDX28 BAIAP2L1 SMG8 UFSP1 ZNF621 VEZF1 RFXANK BORCS8 ANKRD36B RBL1 GOLGA3 ATMIN TOP2A
RPS23 EEF2 ATP6AP1L BICD2 ATXN1L STXBP3 EIF4A1 ASCC1 ANAPC16 DYNLT2B PTDSS1 MTERF3 FZD1 RPL35A IPO4 FBXW4 CDIPT TRUB2 COQ4 ZNF558 RXYLT1 ZNF771 SLC39A3 MRPS33 PAXBP1

Factor: HEXIM1 (HEXIM P-TEFb complex subunit 1)
